Organism: Homo sapiens
Source: Orphanet rare diseases and associated genes

Associated genes (1):
- GPX4 (glutathione peroxidase 4): disease-causing germline mutation(s), PMID:24706940

Disease: Spondylometaphyseal dysplasia, Sedaghatian type
A rare spondylodysplastic dysplasia characterized by severe neonatal hypotonia, spondylometaphyseal dysplasia, cardiac arrhythmia, and central nervous system anomalies leading to death in the first days of life due to cardiorespiratory failure. Skeletal anomalies include irregular appearance of the iliac crest and bone, abnormal long bones of the extremities (including shortening, widening and cupping), and increased intervertebral disc space. Visceral anomalies include subendocardial myocarditis, myocardial necrosis, adrenal and pulmonary hemorrhage. Cranial magnetic resonance imaging reveals intracranial abnormalities such as simplified gyral pattern, hypogenesis of the corpus callosum, and cerebellar hypoplasia.
Identifier: ORPHA:93317
Parent terms: is a Spondylodysplastic dysplasia
